Organism: Homo sapiens
Source: DisGeNET, curated associations
Class: Mental or Behavioral Dysfunction

Associated genes (13):
- AVP (arginine vasopressin): score 0.40; PSYGENET; 1 papers
- CRP (C-reactive protein): score 0.40; PSYGENET; 2 papers
- ACE (angiotensin I converting enzyme): score 0.40; PSYGENET; 3 papers
- CXCL8 (C-X-C motif chemokine ligand 8): score 0.40; PSYGENET; 5 papers
- S100A10 (S100 calcium binding protein A10): score 0.40; PSYGENET; 1 papers
- SLC6A4 (solute carrier family 6 member 4): score 0.40; PSYGENET; 5 papers
- CHRNA4 (cholinergic receptor nicotinic alpha 4 subunit): score 0.34; PSYGENET; 3 papers
- CALCA (calcitonin related polypeptide alpha): score 0.33; PSYGENET; 1 papers
- MYD88 (MYD88 innate immune signal transduction adaptor): score 0.32; PSYGENET; 1 papers
- PTX3 (pentraxin 3): score 0.31; PSYGENET; 1 papers
- TRIM69 (tripartite motif containing 69): score 0.31; PSYGENET; 1 papers
- SELP (selectin P): score 0.30; PSYGENET; 1 papers
- TYK2 (tyrosine kinase 2): score 0.30; PSYGENET; 1 papers

Disease: Depressed mood
UMLS: C0344315
